CAAX-box protein processing
Xenopus laevis, Gene Ontology annotations

The second process in a series of specific posttranslational modifications to the CAAX box region of CAAX box proteins, in which the last three amino acids of the protein (AAX) are removed by proteolysis.

Identifier: GO:0071586
Parent terms: is a protein processing; part of CAAX-box protein maturation
Aspect: biological process
Evidence codes: IEA electronic annotation

Genes annotated directly (2):
- rce1.S (Ras converting CAAX endopeptidase 1 S homeolog): acts upstream of or within, IEA
- zmpste24.L (zinc metallopeptidase STE24 L homeolog): acts upstream of or within, IEA
